Disease: diaphyseal medullary stenosis with malignant fibrous histiocytoma
Species: Rattus norvegicus
Database: Rat Genome Database disease ontology annotations
Description: An osteochondrodysplasia that is characterized by pathologic fractures due to abnormal cortical growth and diaphyseal medullary stenosis and that has material basis in heterozygous mutation in the MTAP gene on chromosome 9p21.
Identifier: DOID:0080664
Synonyms: BDMF; bone dysplasia-medullary fibrosarcoma syndrome; bone dysplasia with malignant fibrous histiocytoma; bone dysplasia with medullary fibrosarcoma; diaphyseal medullary stenosis-bone malignancy syndrome; diaphyseal medullary stenosis-malignant fibrous histiocytoma syndrome
Parent terms: is a autosomal dominant disease; is a limb-girdle muscular dystrophy; is a osteochondrodysplasia; is a fibrous histiocytoma; is a Hereditary Neoplastic Syndromes
Evidence codes: ISO sequence orthology

Genes annotated directly (1):
- Mtap (methylthioadenosine phosphorylase): ISO from CTD; ISO from OMIM; ISO from ClinVar PMID:25741868
